Gene list: PMC7555565 F3
Species: Homo sapiens
Database: Enrichr library PFOCR Pathways 2023
Study: PMC7555565
Set type: genes read from a pathway figure of a published paper
Resource: https://pfocr.wikipathways.org/

Genes (26):
TRP53INP1, ATF2, TP53INP1, HBB-BS, NDUFB4, HBB-BT, GAB1, TADA2A, CISH, HBB, CYRIA, NDUFB4C, PDK4, TBC1D4, IRS1, ZEB2, CPXM1, NR1D1, BCAR3, NDUFB4B, PDE8A, RGS2, DUSP10, DAXX, XPO1,
ATF7
